Organism: Homo sapiens
Source: Harmonizome dataset CCLE Cell Line Gene CNV Profiles
Set type: cell line
Association: gene-cell line associations by copy number variation of gene across cell lines
Measurement: copy number variation by microarray

High copy number (654):
SNRPN, TMEM201, RERE, SPEN-AS1, UQCRHL, SLC25A34, AGMAT, FBLIM1, CTRC, DNAJC16, TMEM82, CASP9, CELA2A, CELA2B, EFHD2, DDI2, ZBTB17, SRARP, SPEN, FAM131C, CLCNKB, HSPB7, CLCNKA, SLC25A33, TMEM51-AS1,
GPR157, MIR34A, SLC2A5, SLC2A7, ENO1-AS1, CA6, ENO1, LOC100303749, SGTB, ANGPTL7, MTOR-AS1, DFFA, CENPS, CORT, CENPS-CORT, UBIAD1, NMNAT1, LZIC, CTNNBIP1, PEX14, PIK3CD-AS1, PIK3CD, GALNT2, ADAM2, ADAM18,
MTOR, SRM, EXOSC10, TARDBP, MASP2, CIROZ, CASZ1, SPSB1, H6PD, NLN, RBP7, UBE4B, CLSTN1, PGD, KIF1B, PLEKHM2, ERBIN, MIR4255, KAZN, UTS2, VAMP3, PER3, TNFRSF9, PARK7, ERRFI1,
FHAD1, DGAT2, LITATS1, GRIK3, MEAF6, RSPO1, ZC3H12A, GNL2, DNALI1, MIR5581, AJAP1, CSMD2-AS1, HMGB4, LOC284661, NOL9, PLEKHG5, TAS1R1, TNFRSF25, PHF13, THAP3, ZBTB48, DNAJC11, KLHL21, SMIM1, GFOD3P,
CCDC27, LINC01134, C1orf174, DFFB, LRRC47, CEP104, MAP7D1, TRAPPC3, SF3A3, BSDC1, MARCKSL1, FAM229A, TSSK3, MIR4252, ESPN, HES2, AIRIM, CDCA8, SNIP1, MIR4417, GJB3, GJA4, GJB4, GJB5, ZBTB8B,
MIR3605, C1orf94, TSLIG1, YARS1, FNDC5, NHSL3, SYNC, S100PBP, RBBP4, ZBTB8A, MIR4689, HPCA, TMEM54, TRIM62, ZNF362, AK2, AZIN2, CSF3R, STK40, LSM10, TMEM51, TEKT2, COL8A2, ADPRS, ADGRB2,
KHDRBS1, KPNA6, LINC01346, TMEM39B, LCK, HDAC1, TP73, TPRG1L, WRAP73, INPP5B, POU3F1, UTP11, FHL3, MANEAL, YRDC, C1orf122, MTF1, MIR3659, EPHA10, LINC01343, CLSPN, C1orf216, VPS53, SLC45A1, ZSCAN20,
PHC2, EVA1B, MNMIP1, THRAP3, TFAP2E, PSMB2, LOC653160, ZMYM1, TMEM35B, RNF19B, AGO4, MRPS15, ZMYM6, TXLNA, IQCC, EIF3I, MTMR9LP, TMEM234, CCDC28B, DCDC2B, FAM167B, SNX29P2, OSCP1, LOC100130964, DLGAP3,
SMIM12, AGO1, PTP4A2, AGO3, MIR551A, MIR4632, ZNF684, ZFP69, EXO5, SMAP2, ZFP69B, CSMD2, DRAXIN, MAD2L2, FBXO2, FBXO6, DISP3, SPOCD1, CFAP107, AADACL4, MYCBP, RRAGC, AADACL3, DHRS3, PRAMEF12,
AKIRIN1, NDUFS5, PLOD1, MIIP, KIAA2013, AGTRAP, MFN2, MTHFR, TNFRSF8, RNU6-48P, TNFRSF1B, MACF1, TMCO2, ZMPSTE24, COL9A2, PPT1, FBXO44, LOC400736, MEGF6, ARHGEF16, GJA9, GJA9-MYCBP, RHBDL2, NPPA-AS1, NPPB,
NPPA, CLCN6, PRAMEF1, PRAMEF11, VPS13D, MFSD2A, PPIE, BMP8B, OXCT2, PRAMEF16, LRRC38, SPAG16, HTRA4, TM2D2, PRDM16, RLF, CAP1, PRAMEF17, CAMTA1, PRAMEF14, PRAMEF9, PRAMEF15, PLEKHA2, MIR4451, HEYL,
NT5C1A, PABPC4, SNORA55, PPIEL, TRIT1, WDFY3-AS2, KCNU1, PRAMEF19, LOC391003, ADAM9, MIR548AE2, HPCAL4, BMP8A, MYCL, ADAM32, PRAMEF20, TACC1, SLC9A1, RPA2, ZDHHC18, PIGV, SFN, ARID1A, GPN2, GPATCH3,
BAG4, LSM1, FAM76A, PPP1R8, STX12, IFI6, SCARNA1, CDKN1B, ZNF703, PTAFR, RNU11, GMEB1, LINC03042, HNRNPCL2, NR0B2, STAR, ASH2L, SMPDL3B, THEMIS2, FGR, MIR613, GPR19, XKR8, ZNF728, SNORD99,
SNORA44, SNORA61, SNHG12, SNORA16A, RAB42, MIR1976, KDF1, NUDC, RPS6KA1, EIF4EBP1, DNAJC8, TAF12, YTHDF2, RNU6-53P, GOT1L1, PLPP5, DDHD2, HMGN2, MED18, PHACTR4, OPRD1, ADGRA2, BRF2, LOC728024, TRNAU1AP,
TRNP1, TENT5B, SNHG3, RCC1, ATP5IF1, RAB11FIP1, SESN2, AHDC1, ADRB3, RAB20, LETM2, TMEM200B, SRSF4, EPB41, DUSP16, COL4A1, NSD3, IRS2, DHDDS, LINC01252, LIN28A, DDX47, APOLD1, MIR614, GPRC5D,
LOC100506314, HTR7P1, EYA3, COL4A2-AS1, WDTC1, CREBL2, SALL3, COL4A2, RPL21P28, ZNF714, PDIK1L, LDLRAP1, TRIM63, SLC30A2, EXTL1, MTFR1L, SELENON, LOC646471, MAN1C1, AUNIP, PAQR7, PRB3, FAM110D, ZNF593, SH3BGRL3,
CNKSR1, CATSPER4, CEP85, CD52, UBXN11, CRYBG2, MIR3917, STMN1, PAFAH2, FAM234B, GSG1, ZNF683, ZNF98, RPL13AP20, LINC01559, HEBP1, ZNF729, PTPRU, ZNF85, ZNF430, GOLGA2P9, ZNF99, LOC644961, ERLIN2, PLPBP,
LRP6, MACO1, PRAMEF4, PRAMEF10, ZNF431, MECR, GPRC5A, ZNF492, CD164L2, FCN3, SYTL1, MAP3K6, TMEM222, NDUFA9, DYRK4, AKAP3, PRB4, MANSC1, LOH12CR2, GPR3, LINC00937, ZNF676, ZNF705A, CLEC4A, POU5F1P3,
ZNF100, LOC641367, ZNF43, ZNF429, MATN1-AS1, LINC00664, MATN1, ZNF738, ZNF708, ZNF493, IFFO1, GAPDH, MRPL51, SCARNA10, NCAPD2, ZNF829, LAG3, PTMS, CD4, C12orf57, ATN1, MIR141, MIR200C, PTPN6, LRRC23,
SCARNA12, PHB2, C1RL-AS1, C1RL, C1R, RBP5, EMG1, LPCAT3, C1S, ENO2, ZNF208, VAMP1, KCNA6, RAD51AP1, FERRY3, GALNT8, FGF6, TAPBPL, CD27-AS1, CD27, TNFRSF1A, PLEKHG6, ACSM4, EMP1, PIANP,
COPS7A, C3AR1, FOXJ2, NECAP1, FFAR3, NANOG, NANOGNB, CLEC4C, KCNA1, KCNA5, CLECL1, CLEC12B, KLRF1, KLRF2, CLEC12A, CLEC2A, CLEC2B, CD69, CLEC1B, CLEC2D, KLRB1, MIR4420, LAPTM5, LOC374443, CLSTN3,
PEX5, BCL2L14, GRIN2B, ING4, ACRBP, SCARNA11, LPAR5, CHD4, NOP2, GPR162, P3H3, GNB3, USP5, TPI1, SPSB2, CDCA3, DSTNP2, LTBR, SCNN1A, CD9, FGF23, DDX12P, CD163, CD163L1, ZNF568,
TAS2R31, KLRA1P, MAGOHB, ZNF345, ZNF384, MLF2, GDF3, APOBEC1, DPPA3, TAS2R19, TAS2R9, TAS2R10, PRR4, PRH1, CLEC9A, CLEC1A, CLEC7A, SDC3, SNORD103C, SNORD103B, SNORD103A, OLR1, NTF3, RPL13P5, GABARAPL1,
TAS2R8, TAS2R7, ATF7IP, ARHGAP24, ZNF420, TMEM52B, KLRC4, PRH2, TAS2R14, TAS2R13, TAS2R50, TAS2R20, LOC642846, ZNF790-AS1, ZNF790, RHCE, NKAIN1, TSLIG3C, RASGRP4, KLRD1, YBX3, FBL, ZNF573, MRPS12, SARS2,
H4C16, WBP11, H2AJ, LOC644554, GUCY2C, LOC100631378, SNRNP40, TIGAR, FBXO17, WDR87, ZFP30, LOC728752, LINC00987, PZP2P, PZP, PHC1, M6PR, LGALS4, KLRG1, CLEC6A, CCER2, NFKBIB, HNRNPL, RINL, SIRT2,
RIMKLB, ZNF571, PLBD1, ZNF850, EIF3K, LDC1P, ZNF567, PEF1, COL16A1, ZNF257, PUM1, KLRC1, ZNF585A, MAP4K1, MGST1, SPRED3, GGN, PSMD8, LGALS14, CLC, DYRK1B, LEUTX, ZCCHC17, ZNF781, ZNF607,
ZNF260, ART4, SMCO3, C12orf60

Low copy number (447):
RHOBTB1, CFAP299, RNF207, ICMT, GPR153, RPL22, HES3, ACOT7, PARD3, STK32C, LINC01342, GPA33, KCNAB2, CHD5, POLE4, NCKIPSD, STYXL2, SPANXA2-OT1, RYR3, HSPG2, HSD17B7P2, LOC100129055, ZNF33A, STXBP3, ZNF25,
ITGB1, NPHP4, NPSR1, LIPA, ZNF37A, MTPAP, PTCHD3P1, LYZL1, LINC00837, ZEB1-AS1, WAC-AS1, LYZL2, MAP3K8, ZNF33BP1, MTRNR2L7, FZD8, MIR4683, ARHGAP12, LINC00838, MASTL, ACBD5, LRRC37A6P, GJD4, SPANXD, RAB18,
JCAD, BAMBI, PCDH9, KIF5B, WAC, YME1L1, ZNF248, CREM, CUL2, SH2D4B, ODAD2, FAM238B, FAM238A, MIR604, MIR938, KLF12, PDSS1, CCDC7, NPSR1-AS1, C1orf159, CLDN14, EPC1, PTCHD3, MKX, ANKRD26,
NRP1, ZEB1, LINC00578, APBB1IP, MYH9, CCNY, ABI1, KCNH1, ANKRD30A, HBEGF, SLC25A2, PCDHB2, PCDHB4, TAF7, PCDHB5, PCDHB1, PCDHGB8P, PCDHB6, PCDHB14, PCDHB18P, PCDHB19P, PCDHB15, IK, DND1, CD14,
TMCO6, WDR55, NDUFA2, MIR3655, EIF4EBP3, SLC35A4, APBB3, ADRB2, SRA1, ARAP3, RELL2, LOC100505658, FCHSD1, HDAC3, CDC23, KIF20A, WNT8A, ETF1, SNORD63, FAM53C, HSPA9, REEP2, SH3TC2, PCDHB17P, AFAP1L1,
MIR145, MIR143, SLC4A9, IL17B, PURA, IGIP, VTRNA1-1, VTRNA1-3, CD74, TCOF1, RPS14, PCDHB3, PCDHAC1, PCDHA13, PCDHA12, PCDHAC2, PCDHB16, ARSI, CAMK2A, HARS2, ZMAT2, HARS1, MYOZ3, RBM22, CALN1,
SNORA74A, SNHG4, GFRA3, CDC25C, EGR1, CSNK1A1, PCDHB7, PCDHB8, KDM3B, GRPEL2, PCYOX1L, HMGXB3, TIGD6, SLC26A2, PDE6A, ARHGEF37, C5orf46, SPINK6, SPINK7, SPINK14, VTRNA1-2, CYSTM1, PFDN1, ECSCR, FBXO38,
HTR4, MMP16, ANKHD1-EIF4EBP3, ANKHD1, CDX1, PCDHB13, PCDHB12, PCDHB11, SYNPO, DCTN4, MIEN1, MIR4728, TCAP, STARD3, PNMT, PGAP3, SMIM3, BRD8, NME5, SPRY4, DIAPH1, GNPDA1, RNF14, PCDH1, FAM13B,
LOC729080, MYOT, PKD2L2, SCGB3A2, NPY6RP, KCNQ3, KRTAP17-1, KRTAP16-1, ADGRL3, KRT31, KRT38, LOC100505782, EIF1, GAST, MFAP3, STING1, SPATA24, PROB1, SLC23A1, MZB1, NDFIP1, SAP30L, SLC6A7, PCDHB9, PCDHB10,
HNRNPA0, SPINK9, NDST1, NEUROD2, PPP1R1B, MIR5197, KRT34, HAND1, PCDH12, CARMN, MIR3141, KRT33A, KRT37, KRT17, KRT16, KRT42P, KRT36, KRT35, KRT32, HAP1, FAM114A2, DNAJC18, POU4F3, GRB7, MATR3,
SPINK1, DELE1, KRT13, KRT15, KRT19, CSF1R, PPARGC1B, NRG2, JUP, P3H4, FKBP10, KRT9, KRT14, CXXC5, TCERG1, GPR151, LARS1, RBM27, PPP2R2B-IT1, PDGFRB, IRGM, KLHL3, MIR874, ODAD4, CNOT8,
KCTD16, YIPF5, ARHGAP26-AS1, STK32A, PAIP2, FAXDC2, PCDHGC3, PCDHGC4, PCDHGC5, CDK12, ZPBP2, KLHL11, KLHL10, NT5C3B, LINC00974, SPINK5, JAKMIP2, KRTAP9-9, IKZF3, GRXCR2, HMHB1, ZNF300, GPX3, ZNF300P1, GEMIN5,
LOC285629, RNF145, UBLCP1, STAC2, RPL19, CACNB1, ARL5C, LRRTM2, PLXDC1, LRRC37A11P, FBXO47, KIF4B, SLC36A2, GSDMB, KRTAP4-3, KRTAP4-4, KRTAP4-1, KRTAP4-2, KRTAP4-5, KRTAP4-6, KRTAP4-9, LSM11, THG1L, C5orf52, ACLY,
JAKMIP2-AS1, SVIL, KRTAP9-2, KRT10, KRT28, KRT10-AS1, KRT23, KRT39, KRT12, KRT20, KRTAP3-3, KRT40, KRTAP3-2, KRTAP3-1, KRTAP1-5, ATOX1, CLINT1, TNIP1, MRPL22, GM2A, CCDC69, MIR3142, SLU7, PTTG1, ZBED8,
C1QTNF2, ADRA1B, MIR146A, FABP6, LOC285626, NR3C1, GPR179, MRPL45, SLC36A1, LASP1NB, LOC100131347, KRTAP4-7, KRTAP9-4, ABLIM3, PLAC8L1, ORMDL3, KRTAP9-1, KRTAP4-8, KRTAP4-12, SPINK13, SOX30, PRELID2, SPMAP1, MIR4727, SNORA21,
CWC25, PIP4K2B, UBE2D2, HAVCR1, HAVCR2, TIMD4, PPP1R2B, SIL1, GARIN3, MED7, KRTAP1-3, SPARC, BTNL9, MED1, IL12B, TTC1, CCNJL, IGFBP4, SOCS7, KRT27, KRT26, KRT25, PCDHGA8, PCDHGB3, PCDHGA6,
PCDHGB7, PCDHGA7, PCDHGB6, PCDHGB5, PCDHGB4, PCDHGA2, PCDHGA4, PCDHGA1, PCDHGA9, PCDHGA5, PCDHGA3, PCDHGA10, PCDHGB1, PCDHGB2, PCDHGA12, PCDHGA11, CSF3, KRTAP9-8, LRRC3C, GSDMA, PSMD3, KRT222, SMARCE1, GJD3, MPP7,
MIR4638, MIR4726, MIR4734, PCGF2, EPOP, MLLT6, RPL23, CISD3, PSMB3, DPYSL3, GRIA1, G3BP1, GABRA6, SAP30L-AS1, NMUR2, NIPAL4, FNDC9, SH3RF2, CCNG1, NUDCD2, GABRB2, OR2V1

Gene set: CORL88
disease: carcinoma, lung small cell (Cell Line Ontology, CLO_0002594)
